GO term: positive regulation of viral life cycle
Species: Rattus norvegicus
Database: Gene Ontology annotations
Description: Any process that activates or increases the frequency, rate or extent of viral life cycle.
Identifier: GO:1903902
Synonyms: up regulation of viral life cycle; up-regulation of viral life cycle; upregulation of viral life cycle
Parent terms: is a positive regulation of viral process; is a regulation of viral life cycle
Regulates: positively regulates viral life cycle
Child terms with annotated genes: positive regulation of viral entry into host cell (6); positive regulation of intracellular transport of viral material (1); positive regulation of viral budding via host ESCRT complex (3)
Aspect: biological process
Evidence codes: IEA electronic annotation; ISO sequence orthology

Genes annotated directly (4):
- Clec4g (C-type lectin domain family 4, member G): involved in, IEA; ISO
- Kpna2 (karyopherin subunit alpha 2): acts upstream of or within, ISO | involved in, IEA
- Kpna2l1 (karyopherin subunit alpha 2 like 1): acts upstream of or within, ISO | involved in, IEA
- Kpna6 (karyopherin subunit alpha 6): acts upstream of or within, ISO

Genes annotated directly: involved in, ISO (4):
Tyro3, Axl, Anxa2, Cd209d

Further genes annotated to more specific terms (10):
- Fmr1 (fragile X messenger ribonucleoprotein 1)
- P4hb (prolyl 4-hydroxylase subunit beta)
- Vps37b (VPS37B subunit of ESCRT-I)
- Smpd1 (sphingomyelin phosphodiesterase 1)
- Vps4a (vacuolar protein sorting 4 homolog A)
- Lgals5 (galectin 5)
- Bsg (basigin)
- Tmprss4 (transmembrane serine protease 4)
- Tsg101 (tumor susceptibility 101)
- Lgals1 (galectin 1)
